# MYNN (myoneurin)

Organism: Homo sapiens
Source: ChEA3 tissue library, other lower GI
Content: genes co-expressed with the factor in samples of this tissue

Co-expressed genes (300):
CCNC, HELQ, HCFC2, ARL6, FPGT, GNPDA2, METTL4, AEBP2, RBAK, ETAA1, ANKRD13C, DIMT1, KLHL7, APPBP2, ZBTB33, MANEA, PTAR1, MIER1, ZNF92, TRUB1, TMEM267, LTN1, TMEM106B, EFCAB7, CHIC1,
LRRC40, UBA6, PEX3, VCPKMT, TAS2R14, MTERF3, ZBTB41, TAS2R20, POLI, FRS2, ZNF354C, ZNF721, SNX14, SMARCAD1, RP11-64D22.1, ZFP37, HAUS6, CEP120, ATF2, CRYZP1, CLOCK, ZNF680, DCUN1D1, ZNF260, NUFIP2,
ZNF17, SPRTN, ATP11C, TIGD7, ERGIC2, RUFY2, GEN1, GPR180, PPAT, CARF, TUBE1, NEDD1, WDR36, RBM45, ZNF10, RBM26, TMEM168, TRAPPC13, CEP85L, RBM41, COMMD2, SLC25A30, SOCS4, EPM2AIP1, CACUL1,
RCHY1, HECTD2, ZBTB11, SLC25A40, TRIM23, BCLAF1, KLHL28, ZNF441, RGS17, SYT15, WDR5B, MAP3K2, DIS3, ZBTB6, MINDY3, CCDC82, POLG2, ZNF654, ASF1A, WDR35, TRMT13, ZDHHC17, LYSMD3, STAM2, ZFYVE16,
RPE, MOB4, OXR1, ZNF24, SYNJ1, DNAJB14, SAMTOR, ZNF678, PLEKHA8, CLPX, RBM7, IFT80, DCUN1D4, RNGTT, DNAJC25-GNG10, BMI1, PRPF40A, ZNF148, CNOT7, CCNJ, XPO4, RNF138, NR2C1, ZNF235, OSBPL8,
RRAGB, SETDB2, EEF1AKMT2, MYSM1, FANCL, ERO1B, DCAF17, FBXO11, IPO11, B3GLCT, ZNF501, ELMOD2, TASOR, TRAPPC6B, RIOK2, RB1, TRPC1, ZNF107, SMC6, POT1, KATNAL1, AGL, PHC3, BAG4, ZNF112,
ZNF780B, AKAP11, IREB2, G2E3, ANGEL2, SLC25A36, ZNF84, SIRT1, FAM13B, ALG10B, ZYG11B, MARCHF7, YTHDC2, FAM120C, STXBP3, FKTN, ZFP1, ZNF443, TRNT1, DDX6, EXOC5, TNPO1, RANBP6, MTX3, TMX1,
GOPC, GPRASP3, MIB1, ACTR6, GTF2A1, HLTF, CHML, TRIM33, SLC30A6, CGGBP1, GORAB, ZBTB24, KANSL1L, RASA2, PTPN4, USPL1, THOC1, TGDS, CLHC1, FAM76B, QKI, SUV39H2, SMC5, LIG4, ZFP30,
YOD1, ARPP19, AMMECR1, INTS2, SENP6, ZNF770, ZNF736, TRMT5, GPBP1, SMAD5, YME1L1, ZCCHC4, TVP23B, ZNF180, ATG4C, ING3, FGFR1OP2, C2orf69, SCRN3, PIK3C2A, ZFAND4, GABPA, GTF2H2C_2, ZNF181, SMIM13,
USP45, CALM2P2, RP11-192M23.1, MFAP3, ZMYM1, EMC2, GOLT1B, UFM1, TBC1D15, APPL1, MIS18BP1, ZBTB44, TIPRL, NXT2, PURB, RP11-526D8.11, AC008914.1, SAXO6, ITCH, PRKD3, ZBTB26, SGPP1, TBK1, GXYLT1, LEMD3,
TMEM184C, CCNT2, ZNF300, SLC25A46, TRMT1L, VPS50, ALG6, USP37, MRPL39, PPP2R5E, CMTR2, CTC-493P15.2, GFM2, ZFP28, RP11-210N13.1, NMD3, ABCA11P, DCLRE1A, ZNF572, ZNF41, G3BP1, ZNF25, BNIP2, TAF5, CDH12P2,
BBS10, MAP4K3, FEZ2, FANCB, ODR4, SLC39A10, E2F6, TMEM33, INTS8, ZNF286A, CARNMT1, SFPQ, IQCB1, CASD1, CTD-2561J22.2, ZNF248, B3GALNT1, FASTKD2, PPIP5K2, CLK4, RFX3, AACSP1, XPO1, PAN3, ERI1
